microRNA set: lung secretory cell differentiation (GO:0061140)
Species: Mus musculus
Database: miEAA, GO Annotations indirect mature

microRNAs (13):
- mmu-miR-128-3p
- mmu-miR-129-5p
- mmu-miR-17-5p
- mmu-miR-181a-5p
- mmu-miR-1897-5p
- mmu-miR-223-3p
- mmu-miR-335-3p
- mmu-miR-34a-5p
- mmu-miR-34b-5p
- mmu-miR-425-5p
- mmu-miR-5101
- mmu-miR-692
- mmu-miR-9-5p
